Organism: Pseudomonas aeruginosa PAO1
Source: Gene Ontology annotations
Aspect: biological process
Evidence codes: IMP mutant phenotype

Genes annotated directly (1):
- atuR (atu genes repressor): involved in, IMP PMID:16820476

GO term: negative regulation of isoprenoid metabolic process
Any process that stops, prevents, or reduces the frequency, rate or extent of the chemical reactions and pathways involving isoprenoid.
Identifier: GO:0045827
Synonyms: down regulation of isoprenoid metabolic process; down-regulation of isoprenoid metabolic process; downregulation of isoprenoid metabolic process; negative regulation of isoprenoid metabolism
Parent terms: is a regulation of isoprenoid metabolic process; is a negative regulation of lipid metabolic process
Regulates: negatively regulates isoprenoid metabolic process
